Phenotype: cell size: abnormal
Species: Nakaseomyces glabratus CBS 138
Database: Candida Genome Database phenotype annotations
Description: The size of the cell.

Genes whose perturbation gives this phenotype (3):
- CBK1 (serine/threonine protein kinase CBK1): null, haploid, large-scale survey, giant cells PMID:24945925
- CDC21 (thymidylate synthase): null, haploid, large-scale survey, giant cells PMID:24945925
- KRE6 (beta-glucan synthesis-associated protein KRE6): null, haploid, large-scale survey, giant cells PMID:24945925
